Organism: Homo sapiens
Source: Enrichr library Rummagene signatures
Set type: gene sets mined from supplementary tables of open-access papers
Resource: https://rummagene.com/

Labelled up (734):
AASDHPPT, ABCG2, ABHD15, ACADM, ACAT2, ACLY, ACOT1, ACOT2, ACSL5, ACTR6, ADAM10, ADAM9, ADAMTS13, ADAMTS16, ADORA2B, ADSS1, AGA, AGL, AHNAK2, AKNAD1, AKR1A1, AKTIP, ALDH1L2, ALDH4A1, ALDOC,
ALPK2, ANKRD1, ANKRD24, ANLN, ANXA2, ANXA2P2, ANXA4, AP3S2, AP4E1, APOL1, APOL2, APPL1, ARF4, ARG2, ARHGAP29, ARHGAP40, ARHGEF16, ARHGEF37, ARL2, ARL3, ARL4A, ARPC5, ARPIN, ARPP19, ARRDC3,
ARRDC4, ARSI, ARVCF, ASNS, ASPH, ASRGL1, ATP2B1, ATP5IF1, ATP6V0E2, ATR, ATXN10, B2M, B4GALNT1, B9D1, BBOF1, BBS2, BBS4, BBS9, BCAP29, BCAS2, BCDIN3D, BCKDHA, BCKDHB, BCL6, BDH1,
BEST3, BET1, BEX3, BIK, BLOC1S5, BMP4, BMP5, BSCL2, BTD, BTF3L4, BUB3, C1D, C1GALT1, C2, CA12, CALB2, CALML4, CARD14, CARMIL1, CAV1, CAVIN2, CBS, CBX1, CCDC18, CCDC25,
CCDC78, CCDC80, CCL2, CCN1, CCNG1, CCNYL1, CCNYL2, CCNYL3, CD46, CD70, CDC123, CDC23, CDC50A, CDC6, CDH2, CDIN1, CDKN2A, CDKN2B, CDKN2C, CENPH, CENPS, CENPS-CORT, CFAP418, CFB, CHD1L,
CHM, CHST13, CHST4, CITED2, CLDN3, CLDN4, CLDN7, CLIP4, CMBL, CMPK1, CNN3, CNTNAP3, CNTNAP3B, CNTNAP3C, CNTNAP4, COBLL1, COG4, COG6, COL11A2, COL25A1, COL9A2, COMT, COX15, COX4I1, COX6B1,
CPNE7, CRACDL, CREB5, CREBL2, CRIP2, CRYBG2, CRYZ, CSDE1, CSE1L, CTPS1, CUEDC1, CUTC, CX3CL1, CYB561A3, DAPK1, DBNDD1, DBT, DCAF6, DCAKD, DCLK2, DCST2, DCUN1D1, DDOST, DEGS1, DENND11,
DENND1B, DENND2A, DENND3, DET1, DHTKD1, DISP2, DKK3, DMRTA1, DNAAF8, DNAJB4, DNAJC19, DNAJC6, DNAL4, DPYSL2, DRAM2, DRC10, DRC3, DRC9, DSTN, DTD2, DTWD2, DYNC2LI1, DYNLT2B, DYNLT3, EDIL3,
EDN1, EEA1, EFHC1, EFNA5, EIF2D, EIF5A, EIF5AL1, ELAPOR1, ELAVL2, ELL3, ELOVL6, ELP4, ELP6, EMC1, EME1, EMILIN1, ENO1, ENO2, ENTPD5, ERGIC2, ERMAP, ERO1A, ETS1, EVA1A, EVI5L,
EXPH5, F2RL1, F3, FAM120A, FAM149B1, FAM229B, FANCC, FAR2, FAXDC2, FBXO21, FBXO28, FBXO44, FBXO6, FGF1, FGGY, FHAD1, FIBCD1, FIG4, FILIP1, FMC1, FMC1-LUC7L2, FNBP1L, FOLR1, FRAT1, FRK,
FRRS1, FRY, FYTTD1, GADD45A, GALNT9, GARS1, GBP1, GBP2, GBP3, GCGR, GCH1, GCLM, GCNT2, GDA, GFM2, GGCT, GGT5, GLIPR2, GLRB, GLS, GNE, GNG12, GNPTAB, GOLM2, GOLPH3L,
GOLT1B, GPALPP1, GPBP1L1, GPLD1, GPR180, GPR39, GPR87, GRAMD2B, GRIN2C, GRIP2, GTF2IRD2, GTF2IRD2B, HBS1L, HDGFL3, HECW1, HIBADH, HIF1A, HINT2, HKDC1, HMGB2, HMGCL, HOOK1, HPS5, HRH1, HS2ST1,
HSBP1, HSDL2, HTR1D, IDH2, IFT172, IFT20, IKBIP, IL17RE, ING4, INHBE, INPP4B, INTS13, IP6K3, IPO11, IQCH, IQGAP2, IRAK4, IST1, ITGAE, ITGAV, ITGB3, ITGB8, ITGBL1, JAG1, JAZF1,
KBTBD4, KCMF1, KCNK2, KIF3A, KIFAP3, KLF7, KLHL27, KNSTRN, KPNB1, KRT15, KRT16, LAD1, LAMA1, LAMB3, LAMC2, LANCL1, LBR, LDB3, LEPR, LOXL1, LPP, LRP2, LRP8, LRRC28, LRRC40,
LRRC49, LRRC8D, LTBP2, LUM, LURAP1L, LYPD6, LZIC, MAL2, MAMDC2, MAML2, MANEA, MAP3K2, MARCHF10, MARVELD2, MATCAP2, MATN2, MB, MBLAC2, MBNL1, MCCC1, MCM7, MCOLN2, MECR, MED14, MED18,
MED19, MEGF6, MEIOC, MEMO1, METTL15, METTL15P1, MFSD1, MFSD6, MGLL, MIER1, MIF4GD, MMP13, MMP24, MNS1, MOB4, MORN1, MR1, MRPL33, MST1, MST1L, MT1X, MT2A, MTHFSD, MTMR6, MTPN,
MTR, MUC16, MUC4, MUTYH, MXI1, MYCBP, MYO15A, MYO5C, MYOM1, MYSM1, MZT1, N4BP2, NAAA, NABP1, NAPG, NBR1, NDC1, NDUFAF1, NDUFB5, NEBL, NEK7, NIBAN1, NINJ2, NIP7, NIPAL3,
NIPSNAP1, NIPSNAP2, NIPSNAP3A, NIPSNAP3B, NLN, NME3, NMNAT1, NPEPPS, NPHP1, NRAS, NRP1, NT5M, NUDT13, NUDT6, NUP133, NXT2, OAZ3, ODF2L, OIP5, OMA1, OPA1, OPN3, OSBPL7, OSCP1, OSGIN2,
OSTM1, OXCT1, P2RX6, P4HA1, PAK2, PALLD, PALMD, PALS1, PAN2, PANX1, PBLD, PCSK5, PCYOX1L, PCYT2, PDE4DIP, PDE6D, PDGFB, PDGFC, PDZK1, PDZK1P1, PEF1, PEG10, PELI2, PEX12, PFDN6,
PFKFB4, PGAP3, PHGDH, PI4K2B, PIGK, PIGL, PIGV, PIK3CD, PIPOX, PITHD1, PKD1L2, PKD2, PLAC8, PLAU, PLB1, PLCE1, PLD1, PLEKHB1, PLOD2, PLPP1, PNMA2, PPIL1, PPP1CB, PPP2R2B, PRDX1,
PRELID3A, PRELID3B, PRKCH, PROCA1, PRPSAP2, PRR15, PTBP2, PTBP3, PTGER4, PTGS1, PTP4A3, PTPN14, PUS10, PYGL, PYROXD2, QPCTL, RAB11A, RAB30, RAB31, RAB3IP, RAB5A, RAB8B, RAB9A, RAMP1, RAP1GAP,
RBM34, RCN1, REEP3, REPS2, RFESD, RFFL, RGS20, RHBDL3, RHOT1, RIMBP3, RIMBP3B, RIMBP3C, RMDN1, RNF13, RNF167, ROM1, RPA2, RPL15, RPL34, RRAD, RSPH3, RWDD2B, S100A2, S100A3, SAP30,
SARM1, SBK2, SCAMP1, SCD, SCN8A, SCNN1A, SCO1, SCPEP1, SCUBE1, SDC2, SDHB, SEC23B, SEC61B, SEL1L3, SEMA3C, SEMA3D, SEMA3G, SEMA7A, SEPSECS, SERINC1, SERPINE1, SERPINF1, SESN1, SESTD1, SF3A3,
SH3KBP1, SHOC1, SIKE1, SKIC3, SKIC8, SKIDA1, SLC12A6, SLC16A12, SLC26A1, SLC26A2, SLC27A2, SLC35A1, SLC35A3, SLC35D2, SLC38A2, SLC38A6, SLC41A2, SLC46A3, SLC6A12, SLC6A15, SLC7A11, SLFN5, SMC2, SMIM14, SNAP25,
SNAPC5, SNAPIN, SNRPD3, SNRPN, SNUPN, SNURF, SNX10, SNX7, SOAT1, SORCS2, SPACA9, SPARC, SPINT1, SPINT2, SPSB4, SRD5A1, SRD5A3, SRGAP2, SRPRA, SSC4D, ST3GAL3, ST3GAL5, STARD3NL, STAT1, STEAP4,
STK26, STMN1, STN1, STOML1, STRN3, STXBP3, SULT1A1, SULT1A2, SULT1A3, SULT1A4, SUSD2, SYTL2, TAF12, TAGLN, TCEA3, TCEAL1, TCP11L1, TENM2, TFPI2, TGFB2, TGM1, THAP2, THBS1, THBS3, THNSL1,
TIMP4, TKFC, TLCD1, TLCD4, TLN2, TLR4, TM2D1, TMCC2, TMED2, TMED3, TMED5, TMED7, TMED7-TICAM2, TMEM102, TMEM107, TMEM135, TMEM144, TMEM230, TMEM234, TMEM243, TMEM263, TMEM40, TMEM52B, TMEM53, TMEM87B,
TMEM9B, TMOD3, TMPRSS5, TMSB4X, TMTC3, TMX1, TMX3, TNC, TNIK, TPK1, TPX2, TREX1, TRIM45, TRIQK, TRIT1, TSPAN2, TSPAN31, TSPO, TTC23, TTC39A, TTLL1, TUBA1A, TVP23B, TVP23C, TVP23C-CDRT4,
UACA, UBE2E1, UBE2K, UBXN2A, UEVLD, UQCRH, UQCRHL, USP18, USP41P, VAMP7, VAPA, VIPAS39, VIPR1, VMP1, VPS13C, VPS4A, VPS4B, VPS9D1, VXN, WDR35, WLS, YAP1, YIPF6, YRDC, ZCRB1,
ZCWPW1, ZMYM6, ZNF184, ZNF362, ZNF644, ZNF775, ZP3, ZSWIM7, ZZZ3

Gene set: PMC7427568-NIHMS1613941-supplement-4.xlsx-common Genes UP Regulated-Gene Id
Study: PMC7427568
